# pyrimidine nucleoside transport (GO:0015864)

Organism: Mus musculus
Source: miEAA, GO Annotations indirect mature

microRNAs (21):
mmu-miR-876-5p, mmu-miR-5135, mmu-miR-297b-3p, mmu-miR-546, mmu-miR-1195, mmu-miR-466n-3p, mmu-miR-467f, mmu-miR-466f-3p, mmu-miR-466a-3p, mmu-miR-1199-5p, mmu-miR-467g, mmu-miR-709, mmu-miR-466d-3p, mmu-miR-511-3p, mmu-miR-5098, mmu-miR-1946a, mmu-miR-298-5p, mmu-miR-669m-3p, mmu-miR-466e-3p, mmu-miR-363-5p, mmu-miR-3089-5p
